# skeletal system development (GO:0001501)

Organism: Rattus norvegicus
Source: miEAA, GO Annotations indirect mature

microRNAs (13):
rno-miR-101a-3p, rno-miR-125a-5p, rno-miR-128-3p, rno-miR-132-3p, rno-miR-134-5p, rno-miR-200a-3p, rno-miR-221-3p, rno-miR-222-3p, rno-miR-290, rno-miR-29b-3p, rno-miR-338-3p, rno-miR-503-5p, rno-miR-664-3p
